Organism: Candida tropicalis MYA-3404
Source: Gene Ontology annotations
Aspect: molecular function
Evidence codes: IEA electronic annotation

Genes annotated directly (1):
- CTRG_03468: enables, IEA

GO term: dTMP kinase activity
Catalysis of the reaction: dTMP + ATP = dTDP + ADP.
Identifier: GO:0004798
Synonyms: thymidylate kinase activity
Parent terms: is a deoxynucleoside phosphate kinase activity, ATP as phosphate donor
